# High Risk Myelodysplastic Syndrome

Organism: Homo sapiens
Source: DisGeNET, all sources
Class: Neoplastic Process

Score below 0.1, mostly text-mined (19):
- FLT3 (fms related receptor tyrosine kinase 3)
- CD34 (CD34 molecule)
- ATM (ATM serine/threonine kinase)
- RUNX1 (RUNX family transcription factor 1)
- CBL (Cbl proto-oncogene)
- CSF3R (colony stimulating factor 3 receptor)
- DCK (deoxycytidine kinase)
- IL1RAP (interleukin 1 receptor accessory protein)
- IL2 (interleukin 2)
- NFKB1 (nuclear factor kappa B subunit 1)
- NPM1 (nucleophosmin 1)
- ABCB1 (ATP binding cassette subfamily B member 1)
- PTPN6 (protein tyrosine phosphatase non-receptor type 6)
- RPS14 (ribosomal protein S14)
- NR0B2 (nuclear receptor subfamily 0 group B member 2)
- MLLT11 (MLLT11 transcription factor 7 cofactor)
- TBC1D9 (TBC1 domain family member 9)
- PLCB1 (phospholipase C beta 1)
- PSC (Cholangitis, primary sclerosing)

UMLS: C4528176
